Setd1b
Mus musculus, miEAA, miRTarBase mature

microRNAs (2):
- mmu-miR-136-5p
- mmu-miR-30e-5p
